Organism: Mus musculus
Source: miEAA, NPInter mature

microRNAs (10):
mmu-miR-148a-3p, mmu-miR-148b-3p, mmu-miR-1938, mmu-miR-1953, mmu-miR-214-3p, mmu-miR-29a-3p, mmu-miR-29b-3p, mmu-miR-29c-3p, mmu-miR-6901-5p, mmu-miR-761

microRNA set: Hdgf
